GO term: response to muscle activity
Species: Canis lupus familiaris
Database: Gene Ontology annotations
Description: Any process that results in a change in state or activity of a cell or an organism (in terms of movement, secretion, enzyme production, gene expression, etc.) as a result of a muscle activity stimulus.
Identifier: GO:0014850
Parent terms: is a response to activity
Aspect: biological process
Evidence codes: IBA biological aspect of ancestor; IEA electronic annotation

Genes annotated directly (1):
- PERM1 (PPARGC1 and ESRR induced regulator, muscle 1): involved in, IBA; IEA

Genes annotated directly: involved in, IEA (5):
- FN1 (fibronectin 1)
- FNDC5 (fibronectin type III domain containing 5)
- ITGA5 (integrin subunit alpha 5)
- ITGB1 (integrin subunit beta 1)
- RYR2 (ryanodine receptor 2)

Complexes and other annotated entities (1):
- familiaris (dog) miRNA (ENSCAFG00000057479.1): involved in, IEA
